Gene group: Subcortical maternal complex
Species: Homo sapiens
Database: HGNC gene groups
Description: References: PMID:27525657.
Identifier: HGNC group 1684

Members (4):
KHDC3L, NLRP5, OOEP, TLE6
